Organism: Rattus norvegicus
Source: Alliance of Genome Resources disease annotations
Evidence codes: IEA electronic annotation

Associated genes (1):
- Fhl1 (four and a half LIM domains 1): implicated via orthology, IEA based on FHL1 (Hsa)

Disease: Uruguay faciocardiomusculoskeletal syndrome
A syndrome characterized by distinctive facial appearance, muscular hypertrophy, and cardiac ventricular hypertrophy that has material basis in hemizygous mutation in the FHL1 gene on chromosome Xq26.3.
Identifier: DOID:0112148
Synonyms: faciocardiomusculoskeletal syndrome, Uruguay type; FCMSU
Parent terms: is a cardiomyopathy; is a muscular disease; is a syndrome; is a Facies; is a Multiple Abnormalities
